Set: WIN 62,577
Species: Homo sapiens
Database: Harmonizome dataset DGIdb Drug Targets 2026
Link: https://dgidb.org/results?searchType=drug&searchTerms=WIN 62,577
Set type: drug
Association: protein-drug associations by data aggregation and curation
Measurement: association by data aggregation

Genes (8):
GNAS CHRM4 CHRM2 CHRM3 CHRM1 ATAD5 GMNN EHMT2
